Organism: Schizosaccharomyces pombe
Source: Gene Ontology annotations
Aspect: molecular function
Evidence codes: EXP inferred from experiment; IBA biological aspect of ancestor; IDA direct assay; IEA electronic annotation; IGI genetic interaction; IMP mutant phenotype

Genes annotated directly (14):
- gtr1 (Gtr1/RagA G protein Gtr1): enables, EXP (happens during response to amino acid; has input tor2; occurs in fungal-type vacuole membrane; part of positive regulation of TORC1 signaling) PMID:22344254; EXP (happens during response to amino acid; has input tor2; occurs in fungal-type vacuole membrane; part of positive regulation of TORC1 signaling) PMID:29199950
- pmo25 (mo25 family protein Pmo25): enables, EXP (has input nak1) PMID:16096637; IBA
- spo6 (Spo4-Spo6 kinase complex regulatory subunit Spo6): enables, IDA PMID:11739743; IBA
- gtr2 (RagC/D GTPase Gtr2): enables, EXP (happens during response to amino acid; has input tor2; occurs in fungal-type vacuole membrane; part of positive regulation of TORC1 signaling) PMID:22344254; EXP (happens during response to amino acid; has input tor2; occurs in fungal-type vacuole membrane; part of positive regulation of TORC1 signaling) PMID:29199950
- ras1 (GTPase Ras1): enables, EXP (has input byr2; part of positive regulation of pheromone response MAPK cascade) PMID:7923372
- rho2 (Rho family GTPase Rho2): enables, EXP (has input pck2; part of positive regulation of cell integrity MAPK cascade) PMID:24498240
- rho1 (Rho family GTPase Rho1): enables, EXP (has input pck2; part of positive regulation of cell integrity MAPK cascade) PMID:24498240
- ste4 (MAPK cascade adaptor protein Ste4): enables, EXP (has input byr2) PMID:8816472; IBA
- mcs2 (transcription factor TFIIH complex cyclin Mcs2): enables, EXP (has input mcs6; part of positive regulation of transcription initiation by RNA polymerase II) PMID:10226032
- dfp1 (Hsk1-Dfp1 kinase complex regulatory subunit Dfp1): enables, EXP (has input hsk1; occurs in nucleus; part of positive regulation of DNA replication initiation) PMID:10409743; IDA (has input hsk1) PMID:10411894; IBA
- rhb1 (Rheb GTPase Rhb1): enables, EXP (part of positive regulation of TORC1 signaling) PMID:16262791; IGI with tor2 (has input tor2; part of positive regulation of TORC1 signaling) PMID:17121544; IBA
- cdc42 (Rho family GTPase Cdc42): enables, IDA (has input shk2) PMID:9660818
- ckb1 (CK2 family regulatory subunit Ckb1): contributes to, IMP PMID:8264625 | enables, IDA (has input cka1; part of negative regulation of transcription by RNA polymerase II) PMID:25410910
- atg11 (autophagy associated protein kinase regulator Atg11): enables, IDA (has input atg1; part of macroautophagy) PMID:32909946; IEA

Further genes annotated to more specific terms (7):
- cdc13 (G2/M B-type cyclin Cdc13)
- cig1 (G1/S-specific B-type cyclin Cig1)
- cig2 (G1/S-specific B-type cyclin Cig2)
- lsc1 (Lsk1 associated cyclin)
- pch1 (P-TEFB-associated cyclin T Pch1)
- pmh1 (transcription factor TFIIK complex ubiquitin-protein ligase E3 subunit, Pmh1)
- suc1 (cyclin-dependent protein kinase regulatory subunit Suc1)

GO term: protein serine/threonine kinase activator activity
Binds to and increases the activity of a protein serine/threonine kinase.
Identifier: GO:0043539
Synonyms: protein ser/thr kinase activator activity
Parent terms: is a protein kinase activator activity
Child terms with annotated genes: cyclin-dependent protein serine/threonine kinase activator activity (8)
